Structure: gigantocellular part of magnocellular preoptic nucleus
Species: Danio rerio
Database: Alliance of Genome Resources curated wild-type expression
Description: Portion of tissue that is the caudal gigantocellular portion of the magnocellular preoptic nucleus. From Neuroanatomy of the Zebrafish Brain.
Identifier: ZFA:0000210
Synonyms: nucleus praeopticus magnocellularis, pars gigantocellularis
Parent terms: is a anatomical entity; is a portion of tissue; part of magnocellular preoptic nucleus
Aspect: zebrafish anatomy

Genes expressed here (2):
- avp (arginine vasopressin): (Juvenile:Days 30-44, immunohistochemistry) PMID:18330923; (Juvenile:Days 45-89, immunohistochemistry) PMID:18330923
- kiss1ra (KISS1 receptor a): (Adult, immunohistochemistry) PMID:31471710
